Organism: Homo sapiens
Source: DSigDB
Evidence: approved drug, ChEMBL activity

Targets (2):
- DRD2 (dopamine receptor D2)
- CYP3A4 (cytochrome P450 family 3 subfamily A member 4): Potency 12589.3 nM

Compound: quetiapine
